Organism: Mus musculus
Source: DoRothEA, low-confidence levels D and E
Confidence scale: A (highest, curated) to E (lowest, predicted from motifs or co-expression)

Confidence E, negative mode of regulation (1):
- Serpinc1 (serine (or cysteine) peptidase inhibitor, clade C (antithrombin), member 1)

Confidence E, positive mode of regulation (889):
1700013H16Rik 1700040F15Rik 3830403N18Rik 5730455P16Rik 6430550D23Rik 6430571L13Rik Aagab Aamdc Abca3 Abcc1 Abcd1 Abcg5 Abhd3 Abhd8 Ablim1 Abr Abtb1 Acacb Acin1 Acsl4 Actr3 Adamtsl5 Adcy5 Adcy9 Add1
Adgrl1 Adsl Afap1 Agap1 Agap3 Agbl5 Agpat3 Agpat5 Ahdc1 Ahnak Aif1l Akap1 Akip1 Akt2 Alad Aldh3a1 Aldh4a1 Amigo1 Anapc5 Anks1 Apbb1 Aplp1 Arf4 Arhgap17 Arhgap35
Arhgef17 Arhgef25 Arhgef37 Arhgef9 Arih2 Arl3 Arpc3 Arpc5l Arrb1 Arvcf Asb1 Asxl3 Atad5 Atm Atp13a2 Atp1a2 Atp6v0a1 Atp6v0e Atraid B020011L13Rik B4gat1 Bahcc1 Baz1a BC004004 BC034090
BC061212 BC080695 Bcam Bcas3 Bcat2 Bccip Bcl2l13 Bcl9l Bco1 Bend5 Borcs7 Brd3 Brd3os Brd8 Brd8dc Brf2 C130073F10Rik C1qa C2 C5ar2 C87414 C87499 C87977 Ca13 Camk1
Camk2g Camsap3 Camta1 Cand2 Capza1 Capza1b Cat Catsper3 Cavin1 Cbx4 Cbx6 Cbx7 Cc2d1a Cc2d2a Cc2d2b Ccdc102a Ccdc106 Ccdc127 Ccdc136 Ccdc159 Ccdc170 Ccdc74a Ccdc8 Ccdc92 Ccdc9b
Ccnd3 Cd22 Cd99l2 Cdip1 Cdk11b Cdkn1c Cdkn3 Cdon Cds2 Cela3a Cela3b Cep164 Cep250 Cep68 Cfap74 Cga Chrm5 Cidec Cisd1 Ciz1 Ckb Clcn4 Clcn7 Clip3 Clpb
Clstn1 Clybl Cnbd2 Cnep1r1 Cnn2 Cnnm3 Cnnm4 Cnrip1 Coa3 Col28a1 Commd7 Coq8a Coro6 Coro7 Crlf2 Crtap Csrp1 Ctdsp1 Ctdsp2 Ctf1 Ctif Ctps1 Ctsf Cybb Cyhr1
Cyp27b1 Cyp2u1 Cyth1 Dag1 Daglb Dbf4 Dbp Dcaf13 Dcaf8 Dcakd Dctn1 Ddit3 Ddx21 Ddx42 Defb23 Defb36 Dennd1c Dennd2d Dgcr2 Dgcr6 Dhrs13 Dhrs9 Dhx40 Dhx8 Dio1
Dip2c Dixdc1 Dlgap4 Dmpk Dmtn Dmwd Dnaaf1 Dnaaf9 Dnah2 Dnajb1 Dnajb11 Dnajb12 Dnajc2 Dnajc25 Dnase1l1 Dnase2a Dnmt1 Dpf2 Dpp8 Dsel Dst Dstyk Dus3l Dvl2 Dync2li1
Dynll2 E2f1 E2f3 Ech1 Eda Efcab5 Efhb Egfr Ehd2 Ehmt2 Eif4e Emc1 Eml5 Eng Epb41l1 Ephb6 Ephx1 Erbb2 Ercc3 Ergic1 Eri1 Esd Etl4 Evc Exoc3l2
Fam149a Fam151b Fam168a Fam171a1 Fam50b Fam53b Fam90a1a Fam90a1b Fam98c Fancd2 Fbxl14 Fcho1 Fcho2 Fdft1 Fgd3 Fgfr1 Fkbp11 Fkbp5 Fkbp8 Fndc3a Fndc3b Folr2 Fosl1 Foxj2 Foxo4
Frmpd1 Frs3 Fsbp Fsd1 Fxyd1 Fxyd6 Fyb2 Gaa Gcdh Gdpd5 Ggct Gk Glb1l Glg1 Gli2 Glt8d1 Gmeb2 Gmpr Gna11 Gnl2 Gnl3 Gpatch1 Gpd2 Gpr160 Gpr3
Gprc5b Gpx4 Gramd1a Greb1 Grhl1 Gspt1 Gstk1 Gstm4 Gtf3c2 Hacl2 Hdac11 Hdac5 Hdhd3 Hdhd5 Hebp1 Hectd4 Herc1 Herc2 Hif1a Hif3a Hip1 Hirip3 Hlf Hmgcr Hnrnpul1
Hprt1 Hrob Hsh2d Htr1f Hykk Icam2 Ide Idi1 Ift38 Il1rap Il1rl2 Ilf2 Inpp5a Inppl1 Ints4 Ippk Iqck Iqsec1 Irf4 Iscu Itgb7 Itpk1 Ivns1abp Jade2 Jmjd1c
Kank2 Kank3 Kcna2 Kcnb1 Kcnip3 Kcnq4 Kdg4 Khk Kif17 Kif1b Kifc2 Klc4 Klhdc3 Klhl21 Klhl22 Klhl33 Kpna1 Krt25 Krt78 Lama1 Lamb2 Large1 Las1l Ldb1 Ldoc1
Lig1 Lilra5 Lilra6 Lins1 Llgl2 Lpo Lrig3 Lrp3 Lrp5 Lrrc2 Lsm12 Ltb Ltv1 Luc7l Ly6g6f Ly96 Lynx1 Lzts2 Maf1 Maip1 Mak16 Mamdc2 Maml3 Man2b2 Manba
Manbal Map2k2 Map4k1 Map4k2 Mapk1 Mapk3 Mapre2 Marchf2 Marf1 Marveld1 Marveld2 Mast3 Matk Mb Mdm2 Med18 Med24 Mef2d Megf8 Mettl1 Mgarp Mier3 Mllt1 Mlst8 Mlxipl
Mnmip1 Mon1a Mphosph6 Mras Mrgprf Mroh8 Mrpl10 Mrps14 Mrps31 Msh2 Msr1 Mta3 Mtmr6 Mtss2 Mtus2 Mvb12b Mxd4 Myh13 Myo1c Myof Naa15 Nadsyn1 Nampt Nans Ncan
Ncdn Ncor1 Nde1 Ndn Ndrg2 Ndrg3 Ndufv2 Nelfcd Nemf Neo1 Neurl1b Nfe2l1 Nfic Nfix Nfkbid Ngly1 Nicn1 Nifk Nipal1 Nkrf Noc3l Nol10 Nop58 Npepps Nptxr
Nr1d1 Nr2f2 Nrbp1 Nrg2 Nsd1 Nudcd1 Nudcd3 Nudt16l1 Numa1 Nup160 Nyap1 Nynrin Obsl1 Ogdh Oog1 Oog2 Oog3 Oog4 Or7g16 Or7g20 Or7g27 Or7g28 Or7g29 Or8s16 Pacs2
Paf1 Parp12 Patz1 Pbx1 Pcdh9 Pcyox1 Pdcd5 Pdcl2 Pdcl3 Pde4c Pde4dip Pdk2 Pdlim1 Pdzd7 Pdzrn3 Pear1 Peli3 Pfkm Phaf1 Phb2 Phlda1 Piezo2 Pigc Pigw Pik3ip1
Pik3r5 Pink1 Pip4k2b Pira2 Pirb Pitpnb Pitpnm3 Pkd1 Pkn1 Pla2g15 Plcd1 Plcd3 Pld1 Pld3 Pld6 Plekhg3 Plekhm1 Plscr1 Plscr1l1 Plscr2 Plxnb1 Plxnb2 Pmm2 Pms1 Pnp
Pnp2 Poln Pomgnt2 Pomt1 Por Ppa1 Ppara Ppard Ppm1m Ppp1r1a Ppp1r26 Ppp1r3g Ppp2ca Ppp2r5d Pramel1 Pramel11 Pramel12 Pramel13 Pramel14 Pramel15 Pramel16 Pramel17 Pramel39-ps Pramel4 Pramel48
Pramel5 Pramel52-ps Pramel55 Pramel6 Pramel7 Prdm11 Prelid3a Prkca Prmt7 Prpsap2 Prr12 Prr14l Prrg3 Prss38 Prx Prxl2b Psen2 Ptch1 Ptgdr2 Pth1r Ptpn2 Ptpra Ptprj Ptprs Ptpru
Pum3 Pygb Pygm Qser1 R3hcc1 Rab17 Rab3d Rab42 Rab5b Rabggtb Radil Rag2 Rai2 Rbfox2 Rbm39 Rcan1 Rcbtb2 Rcc1l Reck Rere Retn Retsat Rfc1 Rhbg Rhobtb2
Rilpl1 Rimbp3 Riok1 Rnf130 Rnf138 Rnf138rt1 Rnf144a Rnf149 Rnf150 Rnf185 Rnf212b Rnf216 Rnft1 Rpf2 Rpl18a Rpl19 Rpl22l1 Rprd2 Rps6ka1 Rps6kb2 Rras Rrp12 Rrp7a Rsph10b Rtl5
Rusc2 Rxra Ryr1 S100a10 Sac3d1 Sack1a Sall2 Sap30l Sars2 Sass6 Scarb1 Scmh1 Scrg1 Sec14l2 Seh1l Selenow Septin12 Septin6 Serp2 Serpinb1a Serpinb1b Serpinb1c Serpinb2 Serping1 Setd1b
Sf3a3 Shbg Shisa4 Six5 Slc11a2 Slc12a6 Slc12a9 Slc13a3 Slc16a2 Slc17a2 Slc18a1 Slc1a5 Slc22a4 Slc22a8 Slc24a1 Slc25a16 Slc25a23 Slc25a42 Slc27a1 Slc28a3 Slc29a1 Slc2a5 Slc30a6 Slc30a7 Slc35b2
Slc35e2 Slc3a1 Slc44a2 Slc50a1 Slc5a11 Slc71a2 Slx Slxl1 Sly Smarcal1 Smarcc2 Smarcd2 Smg6 Smim13 Smim14 Snapc2 Snta1 Snx21 Snx33 Sobp Sorbs3 Sox12 Sox13 Spdye4a Spdye4b
Spmip10 Sptbn1 Srcap Srp19 Srprb Srsf3 Ssh3 St3gal3 Stim1 Sting1 Stk36 Stk38l Ston1 Sun1 Susd1 Sycp2l Sycp3 Syde1 Tab1 Tacc2 Taf13 Taf6 Taf7l Taf7l2 Tars1
Tbc1d16 Tbc1d24 Tbc1d2b Tbl1x Tecpr1 Tef Tesk2 Tfap4 Tfg Thap11 Thap12 Thap4 Them5 Thoc2 Thop1 Thumpd3 Tiam2 Tigar Tln2 Tmc1 Tmco6 Tmem109 Tmem129 Tmem134 Tmem184a
Tmem185a Tmem190 Tmem200b Tmem205 Tmem214 Tmem217 Tmem221 Tmem240 Tmem25 Tmem44 Tmem8b Tmem9 Tmem92 Tmem94 Tmx1 Tnfrsf17 Tnfsf12 Tnrc18 Tnrc6a Tns1 Tns2 Tns3 Tob2 Tomm7 Top1mt
Tppp Tppp2 Tprg1l Trappc9 Trim12a Trim12c Trim30a Trim30c Trim30d Trim34a Trim34b Trim5 Trim63 Trim69 Trim75 Trmt112 Trmt6 Trpm1 Trpv2 Tsc2 Tshz1 Tspan15 Tspan9 Tsr2 Tuba1c
Ube4b Ubl4a Ubr7 Ubtf Uchl3 Uchl4 Ufm1 Upp1 Uqcrc2 Urod Usp19 Usp4 Utp3 Utp4 Vamp2 Vkorc1l1 Vmp1 Vopp1 Vpreb3 Vps11 Vps26b Vps37d Vps51 Vstm4 Was
Wasf2 Wdr77 Wdtc1 Wfikkn2 Wfs1 Wipf3 Wnt11 Xlr Xpo7 Yars1 Yif1b Ypel1 Zan Zbed3 Zbtb22 Zbtb4 Zer1 Zfp141 Zfp239 Zfp341 Zfp362 Zfp386 Zfp395 Zfp438 Zfp541
Zfp618 Zfp687 Zfp719 Zfp771 Zfp78 Zfp853 Zfta Zfyve1 Zhx3 Zmat5 Zmym3 Zmynd10 Zmynd8 Zswim9

Transcription factor: Thra (thyroid hormone receptor alpha)
